# impaired behavioral response to xenobiotic

Organism: Mus musculus
Source: Mouse Genome Informatics, Mammalian Phenotype annotations of single-gene genotypes

decreased sensitivity to a foreign compound capable of inducing the appearance of behavioral response, such as consumption preference, induced hyperactivity or stereotypic behavior, or increased dosage threshold for the appearance of the behavioral response

Genes whose perturbation gives this phenotype (40):
- Slc6a2 (solute carrier family 6 (neurotransmitter transporter, noradrenalin), member 2): Slc6a2<tm1.1Hhg>/Slc6a2<tm1.1Hhg>
- Htr2c (5-hydroxytryptamine (serotonin) receptor 2C): Htr2c<tm1Jul>/Y PMID:7700379; Htr2c<tm1Jke>/Y PMID:19038216
- Mir425 (microRNA 425): Mir425<em1Nju>/Mir425<+> PMID:31383850
- Kit (Kit proto-oncogene receptor tyrosine kinase): Kit<W-sh>/Kit<W-sh> PMID:20004959
- Mchr1 (melanin-concentrating hormone receptor 1): Mchr1<tm1.1Blak>/Mchr1<tm1.1Blak> PMID:18380672
- Fmc1 (formation of mitochondrial complex V assembly factor 1): Fmc1<em1Aitn>/Fmc1<+> PMID:29371327
- Kcnk2 (potassium channel, subfamily K, member 2): Kcnk2<tm1Lzd>/Kcnk2<tm1Lzd> PMID:15175651
- Gabbr2 (gamma-aminobutyric acid type B receptor subunit 2): Gabbr2<tm1Bet>/Gabbr2<tm1Bet> PMID:15240800
- S100a10 (S100 calcium binding protein A10 (calpactin)): S100a10<tm1Pggd>/S100a10<tm1Pggd> PMID:16400147
- Mgll (monoglyceride lipase): Mgll<Gt(OST113734)Lex>/Mgll<Gt(OST113734)Lex> PMID:20729846
- Tacr1 (tachykinin receptor 1): Tacr1<tm1Rhn>/Tacr1<tm1Rhn> PMID:11172050
- Dgkb (diacylglycerol kinase, beta): Dgkb<Tn(sb-lacZ,GFP)IR3.PV122Jtak>/Dgkb<Tn(sb-lacZ,GFP)IR3.PV122Jtak> PMID:22590645
- Gabrb3 (GABRB3, gamma-aminobutyric acid type A receptor subunit beta 3): Gabrb3<tm1Uru>/Gabrb3<tm1Uru> PMID:12475885
- Lrrk2 (leucine-rich repeat kinase 2): Lrrk2<tm1.1Shn>/Lrrk2<tm1.1Shn> PMID:19667187
- Nr1i2 (nuclear receptor subfamily 1, group I, member 2): Nr1i2<tm1Sakl>/Nr1i2<tm1Sakl> PMID:11248085
- Slc17a8 (solute carrier family 17 (sodium-dependent inorganic phosphate cotransporter), member 8): Slc17a8<tm1Selm>/Slc17a8<tm1Selm> PMID:18278042
- Nr1d2 (nuclear receptor subfamily 1, group D, member 2): Nr1d2<tm1.1Pbrc>/Nr1d2<tm1.1Pbrc> PMID:25536025
- Gabra2 (gamma-aminobutyric acid type A receptor subunit alpha 2): Gabra2<tm1.1Uru>/Gabra2<tm1.1Uru> PMID:11021797; Gabra2<tm1.1Dias>/Gabra2<tm1.1Dias> PMID:16706856
- Gabra1 (gamma-aminobutyric acid type A receptor subunit alpha 1): Gabra1<tm1.1Uru>/Gabra1<tm1.1Uru> PMID:10548105
- Dao (D-amino acid oxidase): Dao<G181R>/Dao<G181R> PMID:15694926
- Gabrg2 (gamma-aminobutyric acid type A receptor, subunit gamma 2): Gabrg2<tm1Dc>/Gabrg2<tm1Dc> PMID:15165831
- Calca (calcitonin/calcitonin-related polypeptide, alpha): Calca<tm1Jpc>/Calca<tm1Jpc> PMID:10208559
- Gabbr1 (gamma-aminobutyric acid type B receptor subunit 1): Gabbr1<tm1Bet>/Gabbr1<tm1Bet> PMID:11498050
- Upp1 (uridine phosphorylase 1): Upp1<tm1Gp>/Upp1<tm1Gp> PMID:15772079
- Cacna2d1 (calcium channel, voltage-dependent, alpha2/delta subunit 1): Cacna2d1<tm1Cptl>/Cacna2d1<tm1Cptl> PMID:17088553
- Prkn (parkin RBR E3 ubiquitin protein ligase): Prkn<tm1Ccs>/Prkn<tm1Ccs> PMID:17883413
- Plcl1 (phospholipase C-like 1): Plcl1<tm1Mh>/Plcl1<tm1Mh> PMID:11867528
- Adcy5 (adenylate cyclase 5): Adcy5<tm1Plhn>/Adcy5<tm1Plhn> PMID:12223546
- Cnr1 (cannabinoid receptor 1): Cnr1<tm1Dgen>/Cnr1<tm1Dgen> PMID:12917492
- A4galt (alpha 1,4-galactosyltransferase): A4galt<tm1Kfk>/A4galt<tm1Kfk> PMID:16476743
- Gabra4 (gamma-aminobutyric acid type A receptor subunit alpha 4): Gabra4<tm1.1Geh>/Gabra4<tm1.1Geh> PMID:17005728
- Drd1 (dopamine receptor D1): Drd1<tm1Stl>/Drd1<tm1Stl> PMID:7954836; Drd1<tm1Stl>/Drd1<tm1Stl> PMID:18045908
- Drd2 (dopamine receptor D2): Drd2<tm1Yyw>/Drd2<tm1Yyw> PMID:11069937; Drd2<tm2Ebo>/Drd2<tm2Ebo> PMID:11089973
- Slc6a4 (solute carrier family 6 (neurotransmitter transporter, serotonin), member 4): Slc6a4<tm1.1Rbl>/Slc6a4<tm1.1Rbl> PMID:21282638
- Dlk2 (delta like non-canonical Notch ligand 2): Dlk2<tm1.1Geno>/Dlk2<tm1.1Geno> PMID:28863347
- Cacna1g (calcium channel, voltage-dependent, T type, alpha 1G subunit): Cacna1g<tm1.3Ksak>/Cacna1g<tm1.3Ksak> PMID:17525593
- Chrm2 (cholinergic receptor, muscarinic 2, cardiac): Chrm2<tm1Jwe>/Chrm2<tm1Jwe> PMID:10688600; Chrm2<tm1Jwe>/Chrm2<+> PMID:9990086
- Sipa1l1 (signal-induced proliferation-associated 1 like 1): Sipa1l1<tm1Taki>/Sipa1l1<tm1Taki> PMID:35121636
- Cacnb4 (calcium channel, voltage-dependent, beta 4 subunit): Cacnb4<lh>/Cacnb4<lh> PMID:1321503
- Hltf (helicase-like transcription factor): Hltf<tm1.1Arte>/Hltf<tm1.1Arte> PMID:23415230

Further genes annotated to more specific terms (45):
Adra1b, Htr6, Prkcg, Taok3, Slc29a1, Hipk2, Serpina6, Gnaz, Dlg4, Wfs1, Oprl1, Gprin3, Cd81, Drd4, Cacna1b, Taok2, Unc79, tmgc35, Trpv1, Oprm1, Rgs4, Adora2a, Grm5, Aqp4, Chrm5,
Gabrd, Adra1d, Gprasp1, Tamalin, Chrna4, tmgc43, Apba1, Psmc5, Slc18a2, Cckbr, Gm41261, Ppp1r1b, Cyfip2, Gabre, Oprk1, Npy1r, Rps6ka5, Pdlim5, Plat, Drd3

Identifier: MP:0009747
Synonyms: impaired behavioral response to xenobiotics; impaired behavioural response to xenobiotic; impaired behavioural response to xenobiotics
Parent terms: is a abnormal behavioral response to xenobiotic
Child terms with annotated genes: impaired behavioral response to addictive substance (48); impaired behavioral response to anesthetic (5)
